# Acro-Osteolysis

Organism: Homo sapiens
Source: Harmonizome dataset DisGeNET Gene-Disease Associations
Set type: disease
Association: gene-disease associations curated from genetic association studies
Measurement: genetic association by data aggregation from genome-wide association and other genetic association studies

Genes (16):
- ATL3 (atlastin GTPase 3)
- COL3A1 (collagen type III alpha 1 chain)
- CTSC (cathepsin C)
- FLNA (filamin A)
- HPGD (15-hydroxyprostaglandin dehydrogenase)
- IFIH1 (interferon induced with helicase C domain 1)
- KIF1A (kinesin family member 1A)
- LMNA (lamin A/C)
- NOTCH2 (notch receptor 2)
- PDGFRB (platelet derived growth factor receptor beta)
- PTHLH (parathyroid hormone like hormone)
- RETREG1 (reticulophagy regulator 1)
- SCN9A (sodium voltage-gated channel alpha subunit 9)
- TNF (tumor necrosis factor)
- WNK1 (WNK lysine deficient protein kinase 1)
- ZMPSTE24 (zinc metallopeptidase STE24)

Link: https://www.disgenet.org/browser/0/1/0/C0917990
